Set: PMC1420312__F5
Species: Homo sapiens
Database: Harmonizome dataset PFOCR Pathway Figure Associations 2023
Description: Impact of SV40 ST on the Notch, Wnt, and Hedgehog Pathways (Pathway Figure Optical Character Recognition, )
Study: PMC1420312
Link: https://pfocr.wikipathways.org/figures/PMC1420312__F5.html
Set type: pathway

Genes (43):
- FN1 (fibronectin 1)
- NOTCH2 (notch receptor 2)
- ANXA4 (annexin A4)
- HDAC1 (histone deacetylase 1)
- MYC (MYC proto-oncogene, bHLH transcription factor)
- APC (APC regulator of Wnt signaling pathway)
- SOX7 (SRY-box transcription factor 7)
- WNT5B (Wnt family member 5B)
- DDX18 (DEAD-box helicase 18)
- MMP7 (matrix metallopeptidase 7)
- OAS1 (2'-5'-oligoadenylate synthetase 1)
- BCL9 (BCL9 transcription coactivator)
- ICAM1 (intercellular adhesion molecule 1)
- AK2 (adenylate kinase 2)
- WNT11 (Wnt family member 11)
- GLG1 (golgi glycoprotein 1)
- SPN (sialophorin)
- LRP1 (LDL receptor related protein 1)
- FZD7 (frizzled class receptor 7)
- GLI2 (GLI family zinc finger 2)
- PSAT1 (phosphoserine aminotransferase 1)
- ID2 (inhibitor of DNA binding 2)
- FBN2 (fibrillin 2)
- CDH5 (cadherin 5)
- SMAD3 (SMAD family member 3)
- SMO (smoothened, frizzled class receptor)
- SHH (sonic hedgehog signaling molecule)
- JAG1 (jagged canonical Notch ligand 1)
- WT1 (WT1 transcription factor)
- TLE4 (TLE family member 4, transcriptional corepressor)
- DKK1 (dickkopf Wnt signaling pathway inhibitor 1)
- BOP1 (BOP1 ribosomal biogenesis factor)
- TSPAN7 (tetraspanin 7)
- ANGPT1 (angiopoietin 1)
- WNT7A (Wnt family member 7A)
- MMP3 (matrix metallopeptidase 3)
- DLL1 (delta like canonical Notch ligand 1)
- CD44 (CD44 molecule (IN blood group))
- DUSP6 (dual specificity phosphatase 6)
- LEF1 (lymphoid enhancer binding factor 1)
- CLDN1 (claudin 1)
- GBP2 (guanylate binding protein 2)
- JUP (junction plakoglobin)
